# T cells, NA

Organism: Mus musculus
Source: singleCellBase
Tissue: NA

Markers, PMID 32641586 (3):
- Trbc1 (T cell receptor beta, constant region 1)
- Cd19 (CD19 antigen)
- Ebf1 (early B cell factor 1)

Subtypes: Preb and T cell progenitors
Papers: Selective LXR agonist DMHCA corrects retinal and bone marrow dysfunction in type 2 diabetes
